Organism: Gallus gallus
Source: Gene Ontology annotations
Aspect: molecular function
Evidence codes: IEA electronic annotation

Genes annotated directly (1):
- ALDH9A1: enables, IEA

GO term: formaldehyde dehydrogenase (NAD+) activity
Catalysis of the reaction: formaldehyde + H2O + NAD+ = formate + 2 H+ + NADH.
Identifier: GO:0018467
Synonyms: glutathione-independent formaldehyde dehydrogenase activity
Parent terms: is a aldehyde dehydrogenase (NAD+) activity
